Set: ugt1a7
Species: Homo sapiens
Database: Harmonizome dataset GeneRIF Biological Term Annotations
Description: UDP glucuronosyltransferase 1 family, polypeptide A7. This gene encodes a UDP-glucuronosyltransferase, an enzyme of the glucuronidation pathway that transforms small lipophilic molecules, such as steroids, bilirubin, hormones, and drugs, into water-soluble, excretable metabolites. This gene is part of a complex locus that encodes several UDP-glucuronosyltransferases. The locus includes thirteen unique alternate first exons followed by four common exons. Four of the alternate first exons are considered pseudogenes. Each of the remaining nine 5' exons may be spliced to the four common exons, resulting in nine proteins with different N-termini and identical C-termini. Each first exon encodes the substrate binding site, and is regulated by its own promoter. The enzyme encoded by this gene has moderate glucuronidase activity with phenols. [provided by RefSeq, Jul 2008] (NCBI Entrez Gene Database, 54577)
Set type: biological term
Association: gene-biological term associations from literature-supported statements describing functions of genes
Measurement: association by literature curation

Genes (8):
IL1B, UGT1A1, UGT1A10, UGT1A6, UGT1A7, UGT1A8, UGT1A9, UGT2B7
